# PMC8144624-41598 2021 90212 MOESM7 ESM.xlsx-apla05132 Salm LPS-Gene ID KEGG IRF6

Organism: Homo sapiens
Source: Enrichr library Rummagene transcription factors
Set type: gene sets mined from supplementary tables of open-access papers
Resource: https://rummagene.com/

Genes (57):
- MAPK12 (mitogen-activated protein kinase 12)
- DYNC1LI1 (dynein cytoplasmic 1 light intermediate chain 1)
- CCL4L1 (C-C motif chemokine ligand 4 like 1)
- PKN2 (protein kinase N2)
- ARPC3 (actin related protein 2/3 complex subunit 3)
- IL18 (interleukin 18)
- KLC1 (kinesin light chain 1)
- WASL (WASP like actin nucleation promoting factor)
- RAB7A (RAB7A, member RAS oncogene family)
- MAPK11 (mitogen-activated protein kinase 11)
- MAPK8 (mitogen-activated protein kinase 8)
- MYD88 (MYD88 innate immune signal transduction adaptor)
- PFN2 (profilin 2)
- ROCK1 (Rho associated coiled-coil containing protein kinase 1)
- ARPC4 (actin related protein 2/3 complex subunit 4)
- KLC4 (kinesin light chain 4)
- WASF2 (WASP family member 2)
- MAPK13 (mitogen-activated protein kinase 13)
- RHOG (ras homolog family member G)
- RAB7B (RAB7B, member RAS oncogene family)
- RAC1 (Rac family small GTPase 1)
- PLEKHM2 (pleckstrin homology and RUN domain containing M2)
- IFNGR2 (interferon gamma receptor 2)
- RILP (Rab interacting lysosomal protein)
- FOS (Fos proto-oncogene, AP-1 transcription factor subunit)
- ARPC2 (actin related protein 2/3 complex subunit 2)
- PFN4 (profilin family member 4)
- ACTRT2 (actin related protein T2)
- TJP1 (tight junction protein 1)
- CCL4 (C-C motif chemokine ligand 4)
- DYNC1H1 (dynein cytoplasmic 1 heavy chain 1)
- PKN3 (protein kinase N3)
- CDC42 (cell division cycle 42)
- ARPC1B (actin related protein 2/3 complex subunit 1B)
- TLR5 (toll like receptor 5)
- NOS2 (nitric oxide synthase 2)
- JUN (Jun proto-oncogene, AP-1 transcription factor subunit)
- FLNB (filamin B)
- CD14 (CD14 molecule)
- NFKB1 (nuclear factor kappa B subunit 1)
- ROCK2 (Rho associated coiled-coil containing protein kinase 2)
- MAPK10 (mitogen-activated protein kinase 10)
- MAPK9 (mitogen-activated protein kinase 9)
- DYNC1I1 (dynein cytoplasmic 1 intermediate chain 1)
- ACTG1 (actin gamma 1)
- TLR4 (toll like receptor 4)
- IFNG (interferon gamma)
- MAPK14 (mitogen-activated protein kinase 14)
- ARPC5 (actin related protein 2/3 complex subunit 5)
- MAPK1 (mitogen-activated protein kinase 1)
- DYNC1I2 (dynein cytoplasmic 1 intermediate chain 2)
- DYNC1LI2 (dynein cytoplasmic 1 light intermediate chain 2)
- WASF1 (WASP family member 1)
- IFNGR1 (interferon gamma receptor 1)
- ARPC1A (actin related protein 2/3 complex subunit 1A)
- CCL4L2 (C-C motif chemokine ligand 4 like 2)
- IL6 (interleukin 6)

Study: PMC8144624
